microRNA set: NONHSAG032337
Species: Homo sapiens
Database: miEAA, NPInter precursor

microRNAs (7):
hsa-mir-107, hsa-mir-181c, hsa-mir-181d, hsa-mir-196a-2, hsa-mir-206, hsa-mir-24-1, hsa-mir-98
